macular dystrophy with central cone involvement
Homo sapiens, GenCC gene-disease validity submissions

Identifier: MONDO:0014515

Genes (1):
- MFSD8 (major facilitator superfamily domain containing 8): strong (autosomal recessive, Labcorp Genetics (formerly Invitae)) PMID:25227500 PMID:28041642
